Organism: Homo sapiens
Source: Probes & Drugs

Targets (5):
- CHRM1 (cholinergic receptor muscarinic 1): biochemical pActivity 6.97
- CHRM2 (cholinergic receptor muscarinic 2): biochemical pActivity 7.96
- CHRM3 (cholinergic receptor muscarinic 3): biochemical pActivity 7.03
- CHRM4 (cholinergic receptor muscarinic 4): biochemical pActivity 7.96
- CHRM5 (cholinergic receptor muscarinic 5): biochemical pActivity 6.31

Compound: HIMBACINE
